Organism: Homo sapiens
Source: Harmonizome dataset HPO Gene-Disease Associations
Set type: phenotype
Association: gene-phenotype associations by mapping disease genes to disease phenotypes
Measurement: association by data aggregation

Genes (44):
- ABCD1 (ATP binding cassette subfamily D member 1)
- ALS2 (alsin Rho guanine nucleotide exchange factor ALS2)
- AP5Z1 (adaptor related protein complex 5 subunit zeta 1)
- ARSA (arylsulfatase A)
- ATL1 (atlastin GTPase 1)
- ATXN10 (ataxin 10)
- AUH (AU RNA binding methylglutaconyl-CoA hydratase)
- CHMP2B (charged multivesicular body protein 2B)
- CYP7B1 (cytochrome P450 family 7 subfamily B member 1)
- DDHD2 (DDHD domain containing 2)
- FA2H (fatty acid 2-hydroxylase)
- FLVCR1 (FLVCR choline and heme transporter 1)
- FMR1 (fragile X messenger ribonucleoprotein 1)
- FUZ (fuzzy planar cell polarity protein)
- GBA2 (glucosylceramidase beta 2)
- GJC2 (gap junction protein gamma 2)
- HEXB (hexosaminidase subunit beta)
- HMBS (hydroxymethylbilane synthase)
- HSPD1 (heat shock protein family D (Hsp60) member 1)
- HTRA1 (HtrA serine peptidase 1)
- IGHMBP2 (immunoglobulin mu DNA binding protein 2)
- KIF5A (kinesin family member 5A)
- MNX1 (motor neuron and pancreas homeobox 1)
- NIPA1 (NIPA magnesium transporter 1)
- NOTCH3 (notch receptor 3)
- PANK2 (pantothenate kinase 2)
- PSAP (prosaposin)
- RETREG1 (reticulophagy regulator 1)
- RTN2 (reticulon 2)
- SLC20A2 (solute carrier family 20 member 2)
- SLC9A6 (solute carrier family 9 member A6)
- SPAST (spastin)
- SPG11 (SPG11 vesicle trafficking associated, spatacsin)
- SPG7 (SPG7 matrix AAA peptidase subunit, paraplegin)
- TBP (TATA-box binding protein)
- TREM2 (triggering receptor expressed on myeloid cells 2)
- TRPV4 (transient receptor potential cation channel subfamily V member 4)
- TTR (transthyretin)
- TYROBP (transmembrane immune signaling adaptor TYROBP)
- VANGL1 (VANGL planar cell polarity protein 1)
- VANGL2 (VANGL planar cell polarity protein 2)
- WASHC5 (WASH complex subunit 5)
- ZFYVE26 (zinc finger FYVE-type containing 26)
- ZNF592 (zinc finger protein 592)

Gene list: urinary incontinence
Loss of the ability to control the urinary bladder leading to involuntary urination. (Human Phenotype Ontology, HP_0000020)
Link: http://compbio.charite.de/hpoweb/showterm?id=HP:0000020
